Organism: Homo sapiens
Source: Harmonizome dataset CTD Gene-Chemical Interactions
Set type: chemical
Association: gene-chemical associations by manual literature curation
Measurement: association by literature curation

Genes (9):
BDKRB2, ICAM1, KLK1, KNG1, MAPK3, MAPK8, PLAT, TAC1, TGFB1

Gene set: icatibant
Link: http://ctdbase.org/detail.go?type=chem&acc=C065679
